# Signal attenuation

Organism: Homo sapiens
Source: Harmonizome dataset Reactome Pathways 2024
Set type: pathway
Association: protein-pathway associations from curated pathways
Measurement: association by literature curation

Genes (10):
- GRB10 (growth factor receptor bound protein 10)
- GRB2 (growth factor receptor bound protein 2)
- INS (insulin)
- INSR (insulin receptor)
- IRS1 (insulin receptor substrate 1)
- IRS2 (insulin receptor substrate 2)
- MAPK1 (mitogen-activated protein kinase 1)
- MAPK3 (mitogen-activated protein kinase 3)
- SHC1 (SHC adaptor protein 1)
- SOS1 (SOS Ras/Rac guanine nucleotide exchange factor 1)

Link: https://reactome.org/PathwayBrowser/#/R-HSA-74749
